Organism: Homo sapiens
Source: Human Reference Atlas ASCT+B tables
Organ: allen brain
References: Siletti, Kimberly et al. 2022. "Transcriptomic diversity of cell types across the adult human brain." bioRxiv. https://doi.org/10.1101/2022.10.12.511898; https://doi.org/10.1101/2022.10.12.511898

Gene markers (2):
- AC092684.1
- RP11-60A8.1

Cell type: Amex_173, allen brain
Located in: gray matter of forebrain
